L-ornithine catabolic process
Escherichia coli K-12, Gene Ontology annotations

The chemical reactions and pathways resulting in the breakdown of L-ornithine.

Identifier: GO:0006593
Synonyms: ornithine breakdown; ornithine catabolism; ornithine degradation
Parent terms: is a ornithine metabolic process; is a amino acid catabolic process; is a non-proteinogenic amino acid catabolic process
Aspect: biological process
Evidence codes: IEA electronic annotation; IMP mutant phenotype

Genes annotated directly (1):
- astC (succinylornithine transaminase): acts upstream of or within, IMP PMID:9696779; IMP PMID:9696780 | involved in, IEA
